Organism: Homo sapiens
Source: miEAA, miRTarBase mature

microRNAs (6):
- hsa-miR-877-3p
- hsa-miR-6780a-3p
- hsa-miR-7111-3p
- hsa-miR-6881-3p
- hsa-miR-26b-5p
- hsa-miR-491-3p

microRNA set: GRM8
